Organism: Macaca mulatta
Source: Gene Ontology annotations
Aspect: biological process
Evidence codes: IBA biological aspect of ancestor; IEA electronic annotation; ISS sequence or structural similarity

Genes annotated directly (4):
- JAK1 (Janus kinase 1): involved in, IEA; IBA
- STAT6 (signal transducer and activator of transcription 6): involved in, IEA; IBA
- JAK3 (Janus kinase 3): involved in, IEA; IBA
- STAT1 (signal transducer and activator of transcription 1): involved in, IBA; IEA; ISS

Genes annotated directly: involved in, IBA; IEA (5):
CSF2RB, JAK2, LOC114669853, STAT2, STAT3

Genes annotated directly: involved in, IEA (27):
SOCS5 TYK2 IL23A IL6 IL31RA IL13RA1 IL13 FGFR3 IL4 IFNAR1 IL2RG IL5RA IL4R IL6ST CSF2 IFNAR2 TNFRSF1A ERBB4 IL12B LOC106994757 LEP CTR9 LOC696117 IFNL3 IL5
CD40 IFNL1

Genes annotated directly: involved in, IBA (4):
CTF1, STAT4, STAT5A, STAT5B

GO term: cell surface receptor signaling pathway via JAK-STAT
A cell surface receptor signaling pathway in which ligand binding causes the receptor to dimerize, bringing the receptor-associated JAKs into close proximity. The JAKs then phosphorylate and activate each other on tyrosine residues.This leads to the activation of associated STAT protein, causing the STATs to dissociate from the receptor, translocate to the nucleus. The pathway ends with regulation of target gene expression by STAT proteins.
Identifier: GO:0007259
Synonyms: JAK-STAT signal transduction; receptor signaling pathway via JAK-STAT
Parent terms: is a cell surface receptor signaling pathway via STAT
